Inborn Errors of Metabolism
Homo sapiens, DisGeNET, curated associations

UMLS: C0025521
Class: Disease or Syndrome; Congenital Abnormality

Associated genes (17):
- MMUT (methylmalonyl-CoA mutase): score 0.32; CTD; 1 papers
- ITPA (inosine triphosphatase): score 0.31; CTD; 2 papers
- CES1 (carboxylesterase 1): score 0.30; CTD; 1 papers
- DHFR (dihydrofolate reductase): score 0.30; CTD; 2 papers
- DIO1 (iodothyronine deiodinase 1): score 0.30; CTD; 1 papers
- LDHB (lactate dehydrogenase B): score 0.30; CTD; 1 papers
- LEPR (leptin receptor): score 0.30; CTD; 1 papers
- MYO5B (myosin VB): score 0.30; CTD; 1 papers
- PLA2G4A (phospholipase A2 group IVA): score 0.30; CTD; 1 papers
- ABCD4 (ATP binding cassette subfamily D member 4): score 0.30; CTD; 1 papers
- SLC2A1 (solute carrier family 2 member 1): score 0.30; CTD; 1 papers
- SERPINA7 (serpin family A member 7): score 0.30; CTD; 1 papers
- TPI1 (triosephosphate isomerase 1): score 0.30; CTD; 2 papers
- PLA2G7 (phospholipase A2 group VII): score 0.30; CTD; 1 papers
- SELENBP1 (selenium binding protein 1): score 0.30; CTD; 1 papers
- ADAMTSL2 (ADAMTS like 2): score 0.30; CTD; 1 papers
- AGXT2 (alanine--glyoxylate aminotransferase 2): score 0.30; CTD; 1 papers
